Organism: Homo sapiens
Source: MSigDB C2, Enrichment Map gene sets

Genes (17):
CSNK2A1, FOS, GRB2, HRAS, IGF1, IGF1R, IRS1, JUN, MAP2K1, MAPK3, MAPK8, PIK3CA, PIK3R1, PTPN11, RAF1, SHC1, SOS1

Pathway: BIOCARTA_IGF1_PATHWAY
